Organism: Homo sapiens
Source: Enrichr library DepMap CRISPR GeneDependency CellLines 2023
Set type: genes whose CRISPR knockout reduces the fitness of a cancer cell line
Resource: https://depmap.org/

Genes (548):
AARS2, AASDHPPT, ABHD11, ABHD15, ACD, ACTR5, ADAT2, ADAT3, ADRM1, AHCYL1, AIFM1, AIP, AK2, ANKRD49, AP3B1, APC, AQP12B, ARF1, ARHGEF5, ARHGEF7, ARMC10, ARMC5, ARMC6, ATP5MG, ATP5MGL,
ATP5PF, ATP6V0A1, ATXN7L3, AURKAIP1, BAZ1B, BCS1L, BECN1, BLTP2, BNC2, BOLA3, BRAF, BRCA2, BRD1, BRD2, BRI3, BRPF1, BTAF1, C16orf86, C17orf58, C1QBP, C1QTNF4, C2CD4D, CA5A, CANX, CARM1,
CARS2, CCDC144A, CCDC22, CCDC74B, CCND3, CD2BP2, CDC50A, CDCA3, CDH2, CDK6, CDS2, CEP131, CFAP410, CFDP1, CHD1, CHD8, CHTF18, CHTF8, CLEC18B, CLK2, CMIP, CNN2, CNOT2, CNOT9, COA7,
COASY, COIL, COMMD3, COQ2, COQ7, COX10, COX11, COX15, COX4I1, COX5B, COX6B1, CRAMP1, CRYGD, CS, CTBP2, CTNNA1, CUL2, CXXC1, CYB5B, CYC1, DDI2, DDX1, DICER1, DLX2, DNAJA1,
DNAJB11, DNAJC13, DNLZ, DOLK, DOT1L, DPH1, DPH2, DPH5, DPY19L2, DPY30, DRAP1, DRG1, DROSHA, DUSP4, DUXA, DYNC1LI2, EARS2, EED, EHMT1, EHMT2, ELAVL1, ELF2, EMC1, EMC2, EMC4,
EMC6, ENPP7, ETV5, EXO1, EXOC8, FAAP100, FAAP24, FAM229A, FANCF, FANCM, FARS2, FASN, FCHO2, FDFT1, FERMT2, FIG4, FKBP1A, FLCN, FOXK1, FOXRED1, FRG2C, GADD45GIP1, GANAB, GATAD2A, GATC,
GCN1, GCSH, GDI2, GFM1, GLRX5, GMNN, GNAQ, GNB2, GOLGA6B, GOLGA8M, GOLGA8N, GOT2, GPATCH8, GTF3C6, H2AC7, H2AC8, H3-3B, H3-4, H3C4, HCN2, HEATR3, HEATR5B, HECTD1, HEMK2, HIKESHI,
HMGN1, HNRNPA1L2, HOXD13, HSD17B10, HSD17B12, HSD17B7, HSF1, HSPA14, HTR2B, HUS1, HYDIN, IBA57, ICE2, ICMT, IGF2BP2, INPP5A, INTS10, INTS14, INTS15, ISCA1, ITGAV, JMJD6, JUNB, KAT6A, KAT7,
KATNB1, KDM8, KDSR, KEAP1, KHSRP, KIAA1143, KIAA2013, KIF18B, KIF2C, KIFBP, KLF7, KPNA2, KRT31, KRTAP17-1, KRTAP4-8, KRTAP5-1, KRTAP5-3, LAMTOR1, LARS2, LCE3A, LCMT1, LENG8, LGALS9B, LIAS, LIF,
LIG1, LRRC37A3, LSM12, LSS, MAP2K1, MAP2K2, MAPK1, MAPRE1, MBTD1, MBTPS2, MCMBP, MDM2, MDM4, MEAF6, MED10, MED13L, MED15, MED19, MED24, MED25, MEF2C, MEF2D, MEMO1, MEN1, METTL1,
METTL15, MGAT2, MIB1, MICOS10, MICOS13, MIDN, MINDY2, MIPEP, MITF, MKRN1, MMGT1, MNT, MOGS, MRE11, MRPL12, MRPL14, MRPL15, MRPL16, MRPL17, MRPL20, MRPL23, MRPL24, MRPL28, MRPL46, MRPL47,
MRPL50, MRPS18B, MRPS18C, MRPS25, MRPS28, MRPS30, MRPS6, MT2A, MTA2, MTG1, MUC20, MXRA7, NAA35, NACA2, NAF1, NASP, NCOA4, NCOR2, NDE1, NDUFA1, NDUFA10, NDUFA13, NDUFA2, NDUFA6, NDUFA8,
NDUFAF3, NDUFB2, NDUFB4, NDUFB6, NDUFB8, NDUFC1, NDUFS1, NDUFS2, NDUFV1, NDUFV2, NFAT5, NFE2L3, NFU1, NFYA, NGLY1, NIPBL, NME2, NONO, NPEPPS, NR2C2AP, NR4A1, NSMCE2, NSMCE4A, NSUN4, NUPR2,
NUTM2A, NXT1, OGA, OR1D5, OR1E2, OR4C46, OR4N2, OR8A1, OXSM, PALB2, PARN, PARS2, PAX3, PBX2, PDCD5, PDCD6, PDCL, PDCL3, PDHA1, PDHB, PDIA3, PDS5A, PDSS1, PDSS2, PET117,
PGLS, PGM3, PHF12, PHIP, PI4KB, PIM3, PLCB4, PLEKHM1, PMM2, POC1A, POLE3, POLE4, POLG, POLG2, POLR1G, POT1, PPA2, PPM1D, PPM1G, PPP2R2A, PRDM10, PRKAR1A, PRORP, PRPF39, PRSS1,
PSME3, PSMG1, PTAR1, PTBP1, PTCD1, PTK2, PTP4A1, PYM1, QRSL1, RAB10, RABIF, RAD54L2, RANBP1, RASA4B, RBSN, RHOA, RIC8A, RILP, RMI2, RNASEH2A, RNASEH2C, RPL41, RPS6KA3, RPUSD4, RRAGA,
RRP36, RTN4IP1, RTRAF, RTTN, SAFB, SAMD4A, SC5D, SCAF1, SCG5, SCNM1, SCO1, SCO2, SEC62, SERHL2, SETD1B, SIAH1, SIK2, SINHCAF, SKI, SKIC2, SLC16A1, SLC25A1, SLC25A26, SLC25A28, SLC31A1,
SLC33A1, SLC38A2, SLC39A1, SLC4A7, SLC5A3, SLX9, SMARCD1, SMG8, SMS, SNAP29, SNRNP48, SOWAHC, SOX10, SOX9, SP1, SPAG5, SPATA31A7, SPG21, SPTLC2, SPTSSA, SQLE, SREBF2, SREK1, SRRM2, SSBP3,
STARD7, STK11, SUPT20H, SUPT7L, SUZ12, SYNCRIP, TACC3, TADA1, TADA2A, TADA2B, TADA3, TAF11, TAF13, TAF1D, TAF5L, TAF6L, TAFAZZIN, TBC1D5, TBL1XR1, TBX2, TEDC1, TEDC2, TEFM, TEN1, THAP5,
THOC6, THRAP3, TIPARP, TIPRL, TKT, TMEM208, TMEM276, TMEM41B, TNNT2, TOMM70, TOR1AIP2, TRIM28, TRIT1, TRMT10C, TRMT6, TRNAU1AP, TRUB2, TSC22D2, TSEN34, TSLIG3B, TUBE1, TWNK, TYRO3, UBALD2, UBE2Q1,
UBE2S, UBE2V1, UBE2Z, UBR5, UNC50, UQCR10, UQCR11, UQCRB, UQCRQ, USP14, USP17L13, USP18, USP32, USP38, UTP14A, VKORC1L1, VMA21, VOPP1, VPS16, VPS29, VPS39, VPS45, VPS52, VPS53, VPS8,
VTI1B, WARS2, WASHC3, WASHC5, WDR26, WDR48, WDR73, WIZ, WWTR1, XRCC2, XRCC4, YEATS2, ZBTB10, ZFAND5, ZFX, ZNF143, ZNF236, ZNF273, ZNF506, ZNF622, ZNF658, ZSWIM8, ZZZ3

Set: SH-4
